Adrenocortical hyperplasia
Homo sapiens, DisGeNET, all sources

UMLS: C0342494
Class: Disease or Syndrome

Score below 0.1, mostly text-mined (25):
- POMC (proopiomelanocortin)
- PRKAR1A (protein kinase cAMP-dependent type I regulatory subunit alpha)
- PDE11A (phosphodiesterase 11A)
- ARMC5 (armadillo repeat containing 5)
- GNAS (GNAS complex locus)
- ADRA1A (adrenoceptor alpha 1A)
- ADRA2B (adrenoceptor alpha 2B)
- BRS3 (bombesin receptor subtype 3)
- CTNNB1 (catenin beta 1)
- CYP2B6 (cytochrome P450 family 2 subfamily B member 6)
- CYP11B1 (cytochrome P450 family 11 subfamily B member 1)
- CYP19A1 (cytochrome P450 family 19 subfamily A member 1)
- EDNRA (endothelin receptor type A)
- FH (fumarate hydratase)
- GATA4 (GATA binding protein 4)
- GPR42 (G protein-coupled receptor 42)
- IGF2 (insulin like growth factor 2)
- KCNJ5 (potassium inwardly rectifying channel subfamily J member 5)
- LHCGR (luteinizing hormone/choriogonadotropin receptor)
- MEN1 (menin 1)
- SSTR4 (somatostatin receptor 4)
- TP53 (tumor protein p53)
- LPAR2 (lysophosphatidic acid receptor 2)
- CXCR6 (C-X-C motif chemokine receptor 6)
- ACKR3 (atypical chemokine receptor 3)
